Disease: autosomal dominant nonsyndromic deafness 50
Species: Homo sapiens
Database: Alliance of Genome Resources disease annotations
Description: An autosomal dominant nonsyndromic deafness that is characterized postlingual onset in the second decade of life with flat progressive hearing loss and has material basis in mutation in the MIRN96 gene on chromosome 7q32.
Identifier: DOID:0110576
Synonyms: autosomal dominant deafness 50; autosomal dominant nonsyndromic hearing loss 50; DFNA50; MIR96-related condition
Parent terms: is a autosomal dominant nonsyndromic deafness
Evidence codes: IAGP association of genotype and phenotype

Associated genes (1):
- MIR96 (microRNA 96): implicated, IAGP
